Organism: Homo sapiens
Source: Harmonizome dataset InterPro Predicted Protein Domain Annotations
Set type: protein domain
Association: protein-protein domain associations by sequence similarity to domain signatures
Measurement: association by computational motif search

Genes (36):
- AFDN (afadin, adherens junction formation factor)
- AGGF1 (angiogenic factor with G-patch and FHA domains 1)
- APLF (aprataxin and PNKP like factor)
- APTX (aprataxin)
- CEP170 (centrosomal protein 170)
- CEP170B (centrosomal protein 170B)
- CHEK2 (checkpoint kinase 2)
- CHFR (checkpoint with forkhead and ring finger domains)
- FHAD1 (forkhead associated phosphopeptide binding domain 1)
- FOXK1 (forkhead box K1)
- FOXK2 (forkhead box K2)
- KIF13A (kinesin family member 13A)
- KIF13B (kinesin family member 13B)
- KIF14 (kinesin family member 14)
- KIF16B (kinesin family member 16B)
- KIF1A (kinesin family member 1A)
- KIF1B (kinesin family member 1B)
- KIF1C (kinesin family member 1C)
- MCRS1 (microspherule protein 1)
- MDC1 (mediator of DNA damage checkpoint 1)
- MKI67 (marker of proliferation Ki-67)
- NBN (nibrin)
- PHF12 (PHD finger protein 12)
- PHLDB1 (pleckstrin homology like domain family B member 1)
- PNKP (polynucleotide kinase 3'-phosphatase)
- PPP1R8 (protein phosphatase 1 regulatory subunit 8)
- RADIL (Rap associating with DIL domain)
- RASIP1 (Ras interacting protein 1)
- RNF8 (ring finger protein 8)
- SLC4A1AP (solute carrier family 4 member 1 adaptor protein)
- SLMAP (sarcolemma associated protein)
- SNIP1 (Smad nuclear interacting protein 1)
- STARD9 (StAR related lipid transfer domain containing 9)
- TCF19 (transcription factor 19)
- TIFA (TRAF interacting protein with forkhead associated domain)
- TIFAB (TIFA inhibitor)

Gene set: Forkhead-associated (FHA) domain
Link: https://www.ebi.ac.uk/interpro/entry/IPR000253
